Signature: HeadandNeck_Hensen08_26genes
Species: Homo sapiens
Database: GeneSigDB
Description: Table 2: Differentially expressed genes between N0 and N+ HNSCC as validated by the independent expression dataset ecm = extra cellular matrix. P-value = raw p-value of the LIMMA analysis. P-value (FDR adjusted) = p-value of the LIMMA analysis  corrected for multiple testing. P-values for genes that were not represented on the Affymetrix HG U95Av2 microarray used for the validation dataset are missing. Differentially expressed genes are considered to be validated by the validation dataset if the FDR adjusted p-value is smaller than 0.05. Although the first 7 genes (LLGL2  FAP  PLAU  LAMB1  MSC  COL5A1 and COL5A3) score a raw p-value smaller than 0.05  none of them pass the correction for multiple testing.
Tissue: Head and Neck Cancer
Study organism: Human
Platform: affy_HG-Focus
Source paper: PMID 18544165, Table21

Genes (26):
- LAMA4 (laminin subunit alpha 4)
- CSTA (cystatin A)
- SOX4 (SRY-box transcription factor 4)
- PLAU (plasminogen activator, urokinase)
- CYB5R3 (cytochrome b5 reductase 3)
- FAP (fibroblast activation protein alpha)
- ITGA1 (integrin subunit alpha 1)
- FADS1 (fatty acid desaturase 1)
- MSC (musculin)
- NTHL1 (nth like DNA glycosylase 1)
- SCRG1 (stimulator of chondrogenesis 1)
- COL5A3 (collagen type V alpha 3 chain)
- PPL (periplakin)
- PALM2AKAP2 (PALM2 and AKAP2 fusion)
- LLGL2 (LLGL scribble cell polarity complex component 2)
- TNFAIP3 (TNF alpha induced protein 3)
- LAMB1 (laminin subunit beta 1)
- FBXL19 (F-box and leucine rich repeat protein 19)
- TTYH1 (tweety family member 1)
- AC109322.3
- DMKN (dermokine)
- ADAM12 (ADAM metallopeptidase domain 12)
- IVL (involucrin)
- COL5A1 (collagen type V alpha 1 chain)
- COL4A1 (collagen type IV alpha 1 chain)
- FN1 (fibronectin 1)
